cellular bud neck septin collar
Saccharomyces cerevisiae S288C, Gene Ontology annotations

A tubular structure with flared ends, shaped like an hourglass and composed of highly ordered arrays of septin filaments, that forms at the bud neck of a dividing cell. In S. cerevisiae, this structure is located at the bud neck throughout most of the cell cycle and the septins are fixed within the structure, not exchanging with soluble septins. This septin structure acts as a scaffold for other proteins that function at the bud neck.

Identifier: GO:0032174
Parent terms: is a cellular bud neck septin structure; is a cleavage apparatus septin structure; is a septin collar
Aspect: cellular component
Evidence codes: IDA direct assay

Genes annotated directly (8):
- NBA1 (Nba1p): located in, IDA PMID:30341817
- BNI4 (Bni4p): located in, IDA PMID:12529424; IDA PMID:15901837
- NIS1 (Nis1p): located in, IDA PMID:30341817
- NAP1 (histone chaperone NAP1): located in, IDA PMID:30341817
- AIM44 (Aim44p): located in, IDA PMID:30341817
- GLC7 (type 1 serine/threonine-protein phosphatase catalytic subunit GLC7): located in, IDA PMID:12529424
- KCC4 (serine/threonine protein kinase): located in, IDA PMID:15901837
- HSL7 (protein arginine N-methyltransferase): located in, IDA PMID:23389636

Complexes and other annotated entities (1):
- BNI4-GLC7 phosphatase complex: located in, IDA PMID:12529424
